Cell type: Effector CD8+ T cell, Peripheral blood, Renal Cell Carcinoma
Species: Homo sapiens
Database: CellMarker 2.0
Cell Ontology: CL:0001050
Papers: Characteristics, dynamic changes, and prognostic significance of TCR repertoire profiling in patients with renal cell carcinoma. The Journal of pathology 2020 (PMID 32073142)
Tissue: Peripheral blood
Condition: Renal Cell Carcinoma

Marker genes (1):
- CD8A (CD8 subunit alpha): experiment (PMID 32073142)
